# skin mucus

Organism: Homo sapiens
Source: Harmonizome dataset TISSUES Text-mining Tissue Protein Expression Evidence Scores
Set type: tissue
Association: protein-tissue associations from automated text-mining of biomedical literature
Measurement: association by text-mining

The epidermal mucus of fish regulates swimming speed by controlling the hydrodynamic resistance of the skin surface. The mucus is also presumed to serve as a defence against pathogenic organisms and is intimately associated with osmoregulation. (BRENDA Tissue and Enzyme Source Ontology, BTO_0005082)

Genes (74):
- RPL36A (ribosomal protein L36a)
- IL4I1 (interleukin 4 induced 1)
- SPMIP6 (sperm microtubule inner protein 6)
- RPL36AL (ribosomal protein L36a like)
- RPL35 (ribosomal protein L35)
- FRY (FRY microtubule binding protein)
- H2AC7 (H2A clustered histone 7)
- H2AC14 (H2A clustered histone 14)
- H2AC12 (H2A clustered histone 12)
- H2AJ (H2A.J histone)
- MACROH2A2 (macroH2A.2 histone)
- H2AC17 (H2A clustered histone 17)
- H2AB2 (H2A.B variant histone 2)
- H2AB1 (H2A.B variant histone 1)
- H2AZ2 (H2A.Z variant histone 2)
- H2AC11 (H2A clustered histone 11)
- H2AC4 (H2A clustered histone 4)
- H2AC8 (H2A clustered histone 8)
- MACROH2A1 (macroH2A.1 histone)
- LYZ (lysozyme)
- CTSF (cathepsin F)
- KLK11 (kallikrein related peptidase 11)
- XPNPEP1 (X-prolyl aminopeptidase 1)
- GSTO1 (glutathione S-transferase omega 1)
- CIRBP (cold inducible RNA binding protein)
- F11 (coagulation factor XI)
- CLNK (cytokine dependent hematopoietic cell linker)
- LGALS1 (galectin 1)
- PIGR (polymeric immunoglobulin receptor)
- KRT81 (keratin 81)
- ADSL (adenylosuccinate lyase)
- HPX (hemopexin)
- KRT86 (keratin 86)
- MBL2 (mannose binding lectin 2)
- CTSB (cathepsin B)
- ALPG (alkaline phosphatase, germ cell)
- ALPL (alkaline phosphatase, biomineralization associated)
- ALPP (alkaline phosphatase, placental)
- FLOT1 (flotillin 1)
- CAPNS1 (calpain small subunit 1)
- GZMM (granzyme M)
- NME3 (NME/NM23 nucleoside diphosphate kinase 3)
- NME4 (NME/NM23 nucleoside diphosphate kinase 4)
- CHPF (chondroitin polymerizing factor)
- UBA52 (ubiquitin A-52 residue ribosomal protein fusion product 1)
- MAOB (monoamine oxidase B)
- MAOA (monoamine oxidase A)
- H2BC18 (H2B clustered histone 18)
- H2BC26 (H2B clustered histone 26)
- H2BC9 (H2B clustered histone 9)
- H2BC5 (H2B clustered histone 5)
- H2BC1 (H2B clustered histone 1)
- NDUFAB1 (NADH:ubiquinone oxidoreductase subunit AB1)
- H2BC4 (H2B clustered histone 4)
- H2BC7 (H2B clustered histone 7)
- CTSS (cathepsin S)
- TPM3 (tropomyosin 3)
- CD79B (CD79b molecule)
- CLEC3A (C-type lectin domain family 3 member A)
- PFN2 (profilin 2)
- CLEC2B (C-type lectin domain family 2 member B)
- CTSD (cathepsin D)
- CLEC10A (C-type lectin domain containing 10A)
- GRN (granulin precursor)
- PTS (6-pyruvoyltetrahydropterin synthase)
- CAT (catalase)
- TF (transferrin)
- KLKB1 (kallikrein B1)
- NME2 (NME/NM23 nucleoside diphosphate kinase 2)
- ANG (angiogenin)
- PTPN1 (protein tyrosine phosphatase non-receptor type 1)
- ST8SIA2 (ST8 alpha-N-acetyl-neuraminide alpha-2,8-sialyltransferase 2)
- ANXA1 (annexin A1)
- ADORA1 (adenosine A1 receptor)
